Gene set: PMC3348545-NIHMS263168-supplement-3.pdf-215-PAX4 PAX4
Species: Homo sapiens
Database: Enrichr library Rummagene transcription factors
Study: PMC3348545
Set type: gene sets mined from supplementary tables of open-access papers
Resource: https://rummagene.com/

Genes (45):
AHCYL2, AKR1B1, AKR1B10, AKR1B15, ATP6V1F, CALU, CCDC136, CEP41, CHCHD3, COPG2, CPA1, CPA2, CPA4, CPA5, EXOC4, FLNC, GARIN1A, GARIN1B, HILPDA, IMPDH1, IRF5, KLF14, LEP, LRGUK, LRRC4,
MEST, METTL2A, METTL2B, MKLN1, NRF1, OPN1SW, PLXNA4, PODXL, RBM28, SLC35B4, SMO, SND1, SSMEM1, STRIP2, TMEM209, TNPO3, TSGA13, TSPAN33, UBE2H, ZC3HC1
